# voltage-gated sodium channel activity (GO:0005248)

Organism: Rattus norvegicus
Source: miEAA, GO Annotations indirect mature

microRNAs (6):
rno-miR-1-3p rno-miR-133a-3p rno-miR-214-3p rno-miR-223-3p rno-miR-494-3p rno-miR-7a-5p
